CCDC22 (Homo sapiens): relations recorded in curated interaction databases

CCDC22 interacts with AATK (IntAct/BioGRID) [PMID 35384245]; ABI1 (IntAct/BioGRID) [PMID 28514442, 33961781]; ABI2 (IntAct/BioGRID) [PMID 28514442, 33961781]; ACTB (BioGRID) [PMID 34079125]; ACTG1 (IntAct/BioGRID) [PMID 25416956]; ARAF (IntAct/BioGRID) [PMID 26496610]; ARHGAP1 (BioGRID) [PMID 26344197]; ARHGEF33 (IntAct/BioGRID) [PMID 26496610]; ARSA (IntAct/BioGRID) [PMID 32296183]; ATG16L1 (BioGRID) [PMID 37689310]; BAZ1A (IntAct/BioGRID) [PMID 26496610]; BIRC6 (IntAct/BioGRID) [PMID 28514442, 33961781]; BLOC1S6 (BioGRID) [PMID 21988832]; BMI1 (BioGRID) [PMID 35271311]; BORCS6 (BioGRID) [PMID 26186194, 34079125]; BTRC (BioGRID) [PMID 23563313]; CAMSAP2 (BioGRID) [PMID 34079125]; CAPZB (BioGRID) [PMID 35271311]; CCDC107 (BioGRID) [PMID 33961781]; CCDC93 (IntAct/BioGRID) [PMID 25355947, 26344197, 26496610, 28514442, 29778605, 33961781 and 2 more]; CDC26 (BioGRID) [PMID 35271311]; CEP128 (IntAct/BioGRID) [PMID 26638075]; CEP135 (BioGRID) [PMID 34079125]; CEP63 (IntAct/BioGRID) [PMID 26638075]; CFAP184 (BioGRID) [PMID 33961781].
CCDC22 interacts with CFTR (IntAct) [PMID 36012204]; CNGA3 (BioGRID) [PMID 33961781]; CNGA4 (BioGRID) [PMID 33961781]; CNKSR3 (BioGRID) [PMID 33961781]; COG6 (IntAct/BioGRID) [PMID 28514442, 33961781]; COMMD1 (IntAct/BioGRID) [PMID 23563313, 25355947, 26496610, 28514442, 29778605, 33961781 and 3 more]; COMMD10 (IntAct/BioGRID) [PMID 23563313, 26344197, 26496610, 28514442, 33961781, 35271311 and 1 more]; COMMD2 (IntAct/BioGRID) [PMID 23563313, 26344197, 26496610, 28514442, 33961781, 35271311 and 1 more]; COMMD3 (IntAct/BioGRID) [PMID 23563313, 26186194, 26344197, 26496610, 28514442, 30833792 and 2 more]; COMMD4 (IntAct/BioGRID) [PMID 23563313, 26186194, 26496610, 28514442, 33961781, 35271311 and 1 more]; COMMD5 (IntAct/BioGRID) [PMID 23563313, 26496610, 28514442, 33961781, 35271311, 37172566]; COMMD6 (IntAct/BioGRID) [PMID 23563313, 26496610, 28514442, 33961781, 35271311, 37172566]; COMMD7 (IntAct/BioGRID) [PMID 23563313, 26496610, 28514442, 33961781, 35271311, 37172566]; COMMD8 (IntAct/BioGRID) [PMID 23563313, 26496610, 28514442, 33961781, 35271311, 35831314 and 1 more]; COMMD9 (IntAct/BioGRID) [PMID 23563313, 26496610, 28514442, 33961781, 35271311, 37172566]; CPNE1 (HPRD) [PMID 12522145]; CPNE4 (HPRD) [PMID 12522145]; CUL1 (IntAct/BioGRID) [PMID 23563313, 35831314]; CUL2 (IntAct/BioGRID) [PMID 23563313, 35831314]; CUL3 (IntAct/BioGRID) [PMID 23563313, 35831314]; CUL5 (IntAct) [PMID 23563313]; CYFIP2 (IntAct/BioGRID) [PMID 28514442, 33961781]; DCTN2 (BioGRID) [PMID 34079125]; DECR1 (IntAct/BioGRID) [PMID 26496610]; DENND10 (IntAct/BioGRID) [PMID 26496610, 28514442, 33961781, 35271311, 37172566].
CCDC22 interacts with DISC1 (BioGRID) [PMID 33961781]; DRC3 (BioGRID) [PMID 33961781]; DTNBP1 (BioGRID) [PMID 26186194, 33961781]; EXOC3 (BioGRID) [PMID 33961781]; FADS1 (IntAct/BioGRID) [PMID 26496610]; FAM167A (IntAct/BioGRID) [PMID 28514442, 33961781]; FAM32A (IntAct/BioGRID) [PMID 26496610]; GMDS (IntAct/BioGRID) [PMID 26496610]; HERC2 (BioGRID) [PMID 25476789]; HPS5 (IntAct/BioGRID) [PMID 26496610]; HSPG2 (IntAct/BioGRID) [PMID 26496610]; IFT57 (BioGRID) [PMID 26186194]; INSYN1 (BioGRID) [PMID 33961781]; KBTBD4 (BioGRID) [PMID 33417871]; KIF2B (IntAct/BioGRID) [PMID 28514442, 33961781]; KNSTRN (BioGRID) [PMID 33961781]; KRT18 (BioGRID) [PMID 34079125]; KRT19 (BioGRID) [PMID 34079125]; KRT27 (IntAct/BioGRID) [PMID 32296183]; KRT38 (BioGRID) [PMID 33961781]; KRT8 (BioGRID) [PMID 34079125]; MAP7 (BioGRID) [PMID 33961781]; MED4 (IntAct/BioGRID) [PMID 25281560]; MFHAS1 (IntAct/BioGRID) [PMID 26496610]; MIA2 (IntAct/BioGRID) [PMID 28514442, 33961781].
CCDC22 interacts with MTMR2 (IntAct/BioGRID) [PMID 25659891, 27880917, 28514442, 33961781]; MYC (BioGRID) [PMID 29467282]; NDC80 (BioGRID) [PMID 34079125]; NDE1 (BioGRID) [PMID 33961781]; NDRG1 (BioGRID) [PMID 26344197]; NEDD4L (BioGRID) [PMID 33961781]; NIN (BioGRID) [PMID 28718761]; NINL (IntAct/BioGRID) [PMID 26638075]; NONO (IntAct/BioGRID) [PMID 28514442]; NUP50 (BioGRID) [PMID 26344197]; NUP62 (BioGRID) [PMID 33961781]; OAS3 (IntAct/BioGRID) [PMID 26496610]; ODAD1 (BioGRID) [PMID 33961781]; ODAD3 (IntAct/BioGRID) [PMID 26186194, 28514442, 33961781]; OFD1 (IntAct/BioGRID) [PMID 26638075]; OIP5 (IntAct/BioGRID) [PMID 32296183]; OR13G1 (BioGRID) [PMID 33961781]; PACSIN3 (BioGRID) [PMID 35271311]; PCM1 (IntAct/BioGRID) [PMID 26638075, 33961781, 34079125]; PEX14 (BioGRID) [PMID 34079125]; PFAS (BioGRID) [PMID 26344197]; PFKP (BioGRID) [PMID 26344197]; PLXNA3 (IntAct/BioGRID) [PMID 26496610]; POTEI (IntAct/BioGRID) [PMID 28514442, 33961781]; PRDX1 (BioGRID) [PMID 35271311].
CCDC22 interacts with PSMD7 (IntAct/BioGRID) [PMID 26186194, 28514442, 33961781]; PSMG1 (BioGRID) [PMID 26344197]; PSMG2 (BioGRID) [PMID 26344197]; PSPC1 (IntAct/BioGRID) [PMID 28514442, 33961781, 35271311]; RET (BioGRID) [PMID 26638075, 33961781, 34079125]; RPGRIP1 (IntAct/BioGRID) [PMID 26638075]; RPRD1A (BioGRID) [PMID 26344197]; RTCB (BioGRID) [PMID 26344197]; RTRAF (BioGRID) [PMID 26344197]; SAP18 (IntAct/BioGRID) [PMID 26496610]; SCLT1 (IntAct/BioGRID) [PMID 26638075]; SEPTIN10 (BioGRID) [PMID 34079125]; SH3GLB1 (BioGRID) [PMID 26344197]; SKP1 (IntAct/BioGRID) [PMID 23563313]; SORBS3 (IntAct/BioGRID) [PMID 26496610]; SPAG5 (IntAct/BioGRID) [PMID 28514442, 33961781]; SRGAP3 (BioGRID) [PMID 26186194]; STMN2 (BioGRID) [PMID 33961781]; STX4 (BioGRID) [PMID 34079125]; SULF2 (BioGRID) [PMID 33961781]; SYCE1 (BioGRID) [PMID 33961781]; TLE2 (BioGRID) [PMID 37689310]; TOE1 (IntAct/BioGRID) [PMID 26496610]; TRIM16 (BioGRID) [PMID 33961781]; TRIM16L (IntAct/BioGRID) [PMID 28514442, 33961781].
CCDC22 interacts with TRIM25 (BioGRID) [PMID 26344197, 29117863]; TRIM67 (BioGRID) [PMID 36215168]; TRIM72 (BioGRID) [PMID 33961781]; UBE2M (IntAct/BioGRID) [PMID 26496610]; UHRF1 (BioGRID) [PMID 33961781]; USHBP1 (IntAct/BioGRID) [PMID 25416956]; USP14 (BioGRID) [PMID 26344197]; VIPAS39 (IntAct/BioGRID) [PMID 28514442, 29778605, 33961781]; VPS26C (IntAct/BioGRID) [PMID 26344197, 26496610, 33961781, 35271311, 37172566]; VPS29 (IntAct/BioGRID) [PMID 26496610, 28514442, 33961781, 35271311, 37172566]; VPS33A (BioGRID) [PMID 29778605]; VPS33B (IntAct/BioGRID) [PMID 28514442, 29778605, 33961781]; VPS35 (IntAct) [PMID 24980502]; VPS35L (IntAct/BioGRID) [PMID 25355947, 26496610, 28514442, 33961781, 35271311, 35831314 and 1 more]; WARS1 (BioGRID) [PMID 26344197]; WASHC2A (IntAct) [PMID 25355947]; WASHC2C (BioGRID) [PMID 22070227]; WHAMMP3 (BioGRID) [PMID 33961781]; XPO7 (BioGRID) [PMID 26344197]; ZRANB1 (BioGRID) [PMID 35944360]; ZUP1 (BioGRID) [PMID 29576527]; ZWINT (IntAct/BioGRID) [PMID 28514442, 33961781]; ZYX (BioGRID) [PMID 34079125].
CCDC22 is in a complex with CCDC93 (IntAct/CORUM) [PMID 14681455, 15799966, 25355947, 28544880, 34943955]; COMMD1 (IntAct/CORUM) [PMID 14681455, 15799966, 23563313, 25355947, 28544880, 34943955]; COMMD10 (IntAct/CORUM) [PMID 14681455, 15799966, 25355947, 28544880, 34943955]; COMMD2 (IntAct/CORUM) [PMID 14681455, 15799966, 25355947, 28544880, 34943955]; COMMD3 (IntAct/CORUM) [PMID 14681455, 15799966, 25355947, 28544880, 34943955]; COMMD4 (IntAct/CORUM) [PMID 14681455, 15799966, 25355947, 28544880, 34943955]; COMMD5 (IntAct/CORUM) [PMID 14681455, 15799966, 25355947, 28544880, 34943955]; COMMD6 (IntAct/CORUM) [PMID 14681455, 15799966, 25355947, 28544880, 34943955]; COMMD7 (IntAct/CORUM) [PMID 14681455, 15799966, 25355947, 28544880, 34943955]; COMMD8 (IntAct/CORUM) [PMID 14681455, 15799966, 23563313, 25355947, 28544880, 34943955]; COMMD9 (IntAct/CORUM) [PMID 14681455, 15799966, 25355947, 28544880, 34943955]; CUL1 (CORUM) [PMID 23563313]; CUL2 (CORUM) [PMID 23563313]; CUL3 (CORUM) [PMID 23563313]; DENND10 (IntAct) [PMID 14681455, 15799966, 28544880, 34943955]; VPS26C (IntAct) [PMID 14681455, 15799966, 28544880, 34943955]; VPS29 (IntAct) [PMID 14681455, 15799966, 28544880, 34943955]; VPS35L (IntAct/CORUM) [PMID 14681455, 15799966, 25355947, 28544880, 34943955]; WASHC1 (CORUM) [PMID 25355947]; WASHC2C (CORUM) [PMID 25355947].